Hepatitis B virus C/ayr human/Japan/Okamoto: curated Gene Ontology annotations
Source: UniProt-GOA
Evidence codes: EXP inferred from experiment; IDA direct assay; IPI physical interaction

host cell cytoplasm (cellular component, GO:0030430)
- X (Protein X): located in, EXP PMID:26038816; located in, EXP PMID:11257193; located in, EXP PMID:7588604

host cell mitochondrion (cellular component, GO:0033650)
- X: located in, EXP PMID:10597295; located in, EXP PMID:11257193

host cell nucleus (cellular component, GO:0042025)
- X: is active in, IDA PMID:28095508; located in, EXP PMID:11468725; located in, EXP PMID:11257193

DNA-directed DNA polymerase activity (molecular function, GO:0003887)
- P (Protein P): enables, IDA PMID:8670270

RNA-DNA hybrid ribonuclease activity (molecular function, GO:0004523)
- P: enables, IDA PMID:8709240

RNA-directed DNA polymerase activity (molecular function, GO:0003964)
- P: enables, IDA PMID:8709240; enables, IDA PMID:8670270

protein binding (molecular function, GO:0005515)
- X: enables, IPI with UniProtKB:Q7Z434 PMID:21068253

ubiquitin-like ligase-substrate adaptor activity (molecular function, GO:1990756)
- X: enables, IDA (part of viral DNA genome replication; occurs in host cell nucleus; directly positively regulates cullin family protein binding) PMID:28095508

viral DNA genome replication (biological process, GO:0039693)
- X: involved in, IDA PMID:28095508

viral budding from endoplasmic reticulum membrane (biological process, GO:0046762)
- S (Large envelope protein): involved in, IDA PMID:1992457
